Organism: Homo sapiens
Source: ENCODE eCLIP, as collected in the RBP Gene Set Collection v1.0
Content: genes whose RNA carries reproducible eCLIP peaks of the protein in the named cell line

Bound RNAs (1068):
PSMD8, TUFM, ATP5ME, RPLP1, BNIP3, KYAT1, RDX, HBE1, CDV3, LETM1, SF3B1, TMEM209, ELOA, LSM14A, LONP1, VPS4A, RABL6, CHMP2A, PCNT, RAN, PRPF3, ILF2, PRDX1, SRP14, EIF3D,
USP20, CALR, MYC, ATAD2, MORC3, SNHG5, RBM25, RNF216, PRRC2C, MIR3940, VEGFA, GDI2, RPLP2, MED15, PACSIN2, KIF2C, HNRNPK, CHCHD3, EZH2, XRCC6, XAB2, RALB, VRK1, CALM2, EIF4G2,
H1-2, SRRM2, GADD45GIP1, PPP1R14B, NBR1, MDN1, KHDRBS1, GON4L, VCL, RPL36A, SKI, BCCIP, RBM5, SNHG32, ANKHD1, RPS5, KDELR2, EIF2S2, UQCRB, ABCF1, AKAP8L, NOSIP, POLR2J, MIR6797, STAMBP,
PPP1R12A, CCT6A, CTCF, FRG1, NOL10, EIF3I, QSOX2, DGCR8, ATF4, ANXA1, TKT, USP10, RABGAP1L, MFN2, ATP2A2, SPTBN1, BCORL1, SNRPD2, GMNN, SAMD1, ARGLU1, H2BC4, SNX9, CBX5, RALBP1,
GSTP1, BAZ2A, TMED2, TACC3, HMGB3, GGNBP2, SMC3, SF1, GOLGA4, STMN1, PDIA4, QKI, ATP5PD, YOD1, LASP1, MKI67, TMCO1, GSPT1, TUBB, PTMS, RBBP5, EEF2, PABPC1, SEC31A, PHRF1,
AFF1, P4HB, MTR, UNC45A, SCRIB, TPI1, DYNC1H1, RBM39, GATAD2A, PARP2, CTNNA1, PDHA1, UTP18, PSMD2, PARP1, SLC25A37, CFDP1, ATAD5, SF3A1, ZNF317, NUDCD3, SNORD42B, COPB2, BMS1, POLR1D,
RPS27, CLTA, ANP32E, LAS1L, RNF187, SRSF6, DDX10, ELAVL1, RBM33, ERP29, ATP6V1G2-DDX39B, DARS1, BRD7, YWHAH, RPS20, SSU72, HNRNPU, HEXIM1, G3BP1, AZIN1, PRKDC, PRPF6, POLR1G, MDK, RPL27,
GOLGA8A, SF3A3, SSR1, CTCFL, DNAJC7, SRRT, CDC5L, CTSL, DDX18, SMC1A, RBMX, RPL13, MAP4, SRSF4, ING5, RPL35, DHX16, CCSAP, RPL36AL, BAZ1A, HDLBP, PSMA4, HSPA1B, TCHP, LARS1,
NOC2L, MDC1, MAP1B, SMCHD1, NUSAP1, TCEAL9, HIC2, SUCLG1, CKB, EIF5, GTSF1, SPTA1, NPLOC4, CMPK1, SPTY2D1, GTPBP2, MSN, CHERP, EIF4H, RPL19, NFE2, ANAPC15, CSNK2B, SRRM1, PIP4K2B,
POLR3E, DVL1, KIFC1, RNF213, SPAG5, MIR6857, HADHA, UBR5, MAD1L1, STXBP3, IK, GNAI3, DNTTIP2, MTDH, RPS3, RRP12, HRC, ATP5PO, P4HA1, CDCA8, CCPG1, FAM153CP, TNIK, PDXDC1, PPP5C,
TRIM28, RPL4P4, CSTB, KNTC1, NDUFB9, GAGE1, HMBOX1, NKAP, HDAC1, MIR6747, DAP3, HK1, XRCC5, URI1, IGF2BP1, SLTM, PRDX6, HP1BP3, UBE2L3, TAF7, PFN1, CREBZF, ARPC5, MAP2K1, NUMA1,
KRT19, DOT1L, UBE2S, NBAS, LIG1, LMNB1, PAFAH1B2, RPL30, DNMT1, CDC73, MRFAP1, RPS12, RN7SKP255, SLK, UTP6, RPS19, NFIC, RSF1, MYO18A, TRA2B, GNL2, OTUB1, PGGHG, ATF7IP, SELENOS,
RPL17-C18orf32, CCAR1, PRKCB, ARIH2, EIF4G1, BRK1, YWHAG, REEP3, TMPO, NVL, YBX3, DHX8, DDX39B, ACIN1, HSPA5, LDHA, RHOA, NDUFB10, CCT5, RPS15, CNOT3, SRSF2, MYH9, THOC2, EIF4E2,
TONSL, DKC1, PABPC4, EEF1E1-BLOC1S5, RBM15, GLUL, HSP90AB1, ASCC1, TNNI3, SUZ12, DHFR, ACBD3, HMGN2, DHX9, PKM, SNRNP200, LSM4, UQCRH, GAPVD1, EEF1B2, AP2M1, ASNS, GAPDH, TPMT, HNRNPR,
RNF40, POLR3D, ELL, PIEZO1, HNRNPA2B1, KTN1, DDX23, MYO9B, THOC5, CNTRL, TAF15, POLR1A, PSME3IP1, RTF1, SLC25A5, AAMP, HSP90B1, ZC3H13, RPS10-NUDT3, SNRNP70, TUBB6, EIF2AK4, TOP1, PRAME, SSRP1,
HNRNPM, RPS4X, RBBP7, TIMELESS, H2AC16, BCAT1, NCOR2, ZNF24, SMARCE1, SREBF2, PYDC2-AS1, VDAC1, IMMT, HNRNPD, YY1, USP24, MYO6, SNRPA, POLR2A, JPT2, TTLL12, DDRGK1, PDIA6, CCDC47, MRPS5,
MCM7, AATF, SFSWAP, TPX2, HBG1, VTI1B, ARCN1, TPD52L1, H2AC7, KLC1, CHMP4B, SAMSN1, H3C12, MT2A, LCP1, RNF168, DDX21, RPL10, CDK5RAP3, RUFY1, EPB41L2, EIF2AK1, TIMM44, NELFCD, TPR,
ADD1, SMARCA4, MAP4K4, RSL24D1, INCENP, MICALL2, SNRPD3, STAT5A, CIT, VIM, SEPTIN2, TOP2A, LDB1, GNAS, PHF21A, UPF3A, FBL, U2SURP, H1-5, RPL11, HNRNPC, YARS1, SARS1, USP14, ASXL1,
KIF13A, FNBP4, PPP1R15A, ATP5F1E, TAOK1, COX4I1, BCR, TOMM20, PRRC2A, CAPRIN1, RANBP1, ABCC5, AFDN, SON, SRSF5, HNRNPH1, SFPQ, CFAP298-TCP10L, HOOK3, CASC3, LRRC59, C11orf98, TOP2B, DROSHA, HSPA8,
FDFT1, NMD3, G3BP2, LINC01610, RPL14, ATP5PF, DIAPH1, EWSR1, GIGYF2, TPM3, DNM2, SLC39A7, ANKRD11, PDAP1, NCOR1, PES1, SPAG9, RREB1, HNRNPUL2-BSCL2, SURF6, KIF5A, APLP2, KPNA4, RAD21, FAF1,
CALCOCO2, PDCD6IP, MSH6, EEF1G, RPL12, H2AZ1, NFIA, MAP3K4, HSPB1, VPS13D, DDX41, CHD2, RABGEF1, IDH1, NOM1, THRAP3, DNAJC21, KMT2C, ATN1, CDK5RAP2, EVL, XPC, UBTF, HEMGN, H2AC12,
NAP1L4, TXLNG, EIF3G, SRP68, HERC1, MRPS33, UBN2, SAFB2, DR1, COPS2, GHITM, TLN1, CPED1, BAZ1B, RPS6, MRPL21, TMSB10, TOP1MT, UBR4, H4C5, ZC3H18, ACSM3, COPB1, PELP1, NUCKS1,
CLNS1A, EHMT1, KHSRP, RHOBTB3, RPS25, MFAP1, CEP57, BRD2, RPL23A, AIMP1, BTF3, LARP1, RPN2, FTH1, CABIN1, SNRPD1, RNU6-9, PSMA7, POLR2F, MYL4, PGK1, CNBP, TOMM5, VCP, GTF2F1,
TNIP1, CHD8, PRPF40A, NOLC1, SEM1, PTMA, CFL1, RPL5, UBE2K, LDHB, HSP90AB2P, NDUFA13, DDX24, PPIL2, HNRNPUL1, EIF3L, CUX1, TARS1, FN3K, TMED9, PA2G4, EIF4A1, RHOXF2, ABCF2-H2BK1, C9orf78,
HUWE1, CCDC136, HMGB2, ANP32B, SMARCA5, WDHD1, ZMAT2, ENSA, PNN, SNORD117, SDF4, HYPK, SOD1, RPL31, EBAG9, ANK1, PSIP1, CBX3, GRIPAP1, FKBP4, KIF20A, CHD3, DCAF13, TYMS, MAPRE1,
ZCCHC17, SUDS3, PKN2, ZFC3H1, MRPS15, PRKAR2B, NME1, BRWD1, MAP7D1, CIZ1, RPL37A, DDX3X, PFDN4, STMP1, SLU7, RSKR, SRSF11, COPS6, REV1, BRD8, CCDC124, ATAD3A, NACA, IPO7, SEPTIN7,
VAPB, ORC6, ATP5F1C, RPS8, NUCB1, PICALM, CCT3, SPOUT1, SNAP29, SCD, CEP85, ATP5MF-PTCD1, BRD4, PTCD1, CWC15, DDX54, MATR3, CALM3, CAPZA1, G6PD, NMT1, CACYBP, SERPINB6, RPL8, POLR2E,
MRPS34, SART1, RILPL1, ACTB, NUDC, ZC3H11A, TXLNA, RPL32, ATG3, CSNK1D, CPSF6, GTF2A1, ZBED6, HMGN5, SMAP2, NDUFA12, RAPGEF2, IST1, CARS1, PCNA, SGMS1, SPG7, UBN1, HNRNPAB, TALDO1,
SNORD70, BOLA3, SDHA, MRPL16, IMPDH2, PRRC2B, RPL14P1, CHMP5, BRD3, NARF, SUPT5H, AP2B1, SMARCC2, SUPT16H, LTV1, EIF4B, SNHG29, NOP58, RPS24, CCDC9, PSMB2, EIF3A, DHX30, WARS1, NOP53,
MACF1, EIF5B, RPL27A, DDX27, GTF3A, KIF23, OGA, C11orf58, ADD2, TAOK3, RRBP1, EPRS1, LMNA, CHAF1A, MYBL2, BPTF, PDIA5, TCOF1, VIRMA, RPS23, SAP18, JARID2, BROX, DDIT3, LBHD1,
RPL4, YBX1, HSPA4, MSL3B, PDE4DIP, WBP11, DCAF1, SERBP1, FAM50A, PPP4R2, CAST, DNAJC6, SNHG6, PTP4A2, CKAP5, CRKL, NCBP2, ILF3, EBNA1BP2, NEMF, OSBP, GOLGA3, CSE1L, CFAP298, MAGOH,
ATP5F1A, MCM3, KMT5A, SERF2, VPS72, ZCCHC7, RRP15, EIF3B, BAG1, DNAJC2, HDGF, NARS1, SERP1, ANXA2, AP3D1, TRIP10, SKP1, POLA1, KARS1, RPS11, RANGAP1, KMT2B, KCTD3, EPB41, CREBBP,
EEF1A1, SART3, H2AC17, ORC1, HSPA1A, DUS1L, KNOP1, NMU, PSMB1, UBE2M, PPM1G, ERCC3, ATP6V1G1, GLO1, PRKCSH, KRI1, NEDD8, RACK1, MDH2, CYCS, PRPF8, USP48, TAF1, ARID1A, UCKL1,
POLR3GL, SLBP, MAP1A, VARS1, NRDC, ERC1, BLTP2, MLEC, LMNB2, ZBTB40, ABCF2, RPS27A, CLTC, CHD4, KPNB1, FAM32A, STAG2, RAD51AP1, ALDOA, SOX12, INSIG1, H1-4, SARNP, CANX, H2AC13,
RPL13AP25, DYNC1I2, HNRNPF, IARS1, NEDD8-MDP1, NDUFS4, PPP6R1, UBE2O, DDX42, ANKRD17, FKBP8, ZFR, GTF2E2, PPP4R3B, UBA2, C1orf35, PKP4, EEF1E1, RPL38, DRC4, TES, CCNB2, EIF3M, KCNQ1OT1, EIF3J,
AKAP9, FYTTD1, EIF3K, LRPPRC, BLMH, MRE11, COPA, RNF214, RPL6, LUC7L3, NONO, CTTN, ATP6V1E1, KMT2E, ATP6V0A1, UQCRQ, ATP1A1, EZR, BCOR, BHLHE40, UPF3B, SP3, ATP5IF1, SPATS2L, RPL36A-HNRNPH2,
PHIP, OCIAD1, PTMAP2, SF3B6, ATP5MF, SPEN, TCERG1, HTATSF1, PHF19, GFPT1, GPX4, SUPT6H, SRPK1, ST3GAL2, CDC37, SRSF3, ANP32A, DAGLB, KAT6B, OPA1, H2BC5, MTRFR, CALU, PSMD4, HBG2,
TAF3, NCBP3, RRP36, NUCLEOLIN, SMARCC1, RPS14, ODF2, UAP1, CHD1, PTTG1, EP400, SACK1A, KDM1A, GTPBP4, MYH10, RPL17, GMPS, C19orf53, PDIA3, NME1-NME2, SH3BGRL, EIF3H, FKBP5, METAP2, MEA1,
TOMM7, GAGE2A, CTDSPL2, PPIB, ZRSR2, CCDC6, RPS18, PPP6R2, KPNA2, YWHAE, RNF20, RPL10A, HYOU1, RPL24, TUBA1B, NDC80, PNISR, ADNP, WASF2, POLE3, PCNP, ARL6IP4, SEPTIN6, DAXX, OIP5-AS1,
SRSF9, ZEB2, PSME1, PFDN2, GSTO1, CSDE1, DNAJC8, RSL1D1, MIR7106, POM121, HSPA9, PLEC, HNRNPDL, RPS16, PCM1, MIA3, ANKHD1-EIF4EBP3, NOP14, ZFP91, FAM120A, ENO1, SENP3-EIF4A1, AARS1, PSMD14, PCBP2,
CDC42, TRIM4, APOE, COPS5, DDB1, SND1, FUS, GSE1, ARID4B, SYF2, CCT7, HNRNPUL2, BUD31, TFDP1, AKAP17A, FTSJ3, CEP350, RPL13A, TMOD1, SF3B3, DNAAF4-CCPG1, EEF1D, LSM7, NASP, ARHGEF12,
EIF1, PRC1, STIP1, MYL12B, SLIRP, SAFB, USP15, HSPD1, RAB11FIP1, RPL15, EHMT2, UBAP2L, COX7B, MLXIP, HSP90AA1, ZDHHC14, ANKIB1, RPL18, HNRNPL, GOLGA2, NAP1L1, RPS10, H1-3, UBFD1, SRPRA,
TCF25, IPO5, ZFP91-CNTF, PFDN5, UBA52, TRAP1, GPI, SH3GL1, RPL23, RRP1B, MKNK2, PAXBP1, SRSF7, HDAC2, SF3B2, PSAP, RUVBL1, MPP1

RNA-binding protein and cell line: ZNF800 K562
